GO term: spliceosome conformational change to release U4 (or U4atac) and U1 (or U11)
Species: Saccharomyces cerevisiae S288C
Database: Gene Ontology annotations
Description: Rearrangement of the pre-catalytic spliceosome containing U4 (or U4atac) and U1 (or U11) snRNPs to unpair U4 (or U4atac) from U6 (or U6atac) and release it from the spliceosomal complex along with U1 (or U11).
Identifier: GO:0000388
Parent terms: is a protein-RNA complex assembly; part of spliceosomal conformational changes to generate catalytic conformation
Aspect: biological process
Evidence codes: IBA biological aspect of ancestor; IMP mutant phenotype

Genes annotated directly (4):
- PRP38 (U4/U6-U5 snRNP complex subunit PRP38): involved in, IMP PMID:9582287
- BRR2 (ATP-dependent RNA helicase BRR2): involved in, IMP PMID:9705931; IBA
- SNR6 (ncRNA): involved in, IMP PMID:17925343
- SNU114 (U5 snRNP GTPase SNU114): involved in, IMP PMID:16540695
